phosphopyruvate hydratase activity
Homo sapiens, Gene Ontology annotations

Catalysis of the reaction: 2-phospho-D-glycerate = phosphoenolpyruvate + H2O.

Identifier: GO:0004634
Synonyms: 2-phospho-D-glycerate-hydrolase activity
Parent terms: is a hydro-lyase activity
Aspect: molecular function
Evidence codes: EXP inferred from experiment; IBA biological aspect of ancestor; IDA direct assay; IEA electronic annotation; IMP mutant phenotype; ISS sequence or structural similarity; TAS traceable author statement

Genes annotated directly (4):
- ENO1 (enolase 1): enables, EXP PMID:1369209; IDA PMID:29775581; IMP PMID:3529090; TAS; 2 more
- ENO3 (enolase 3): enables, TAS PMID:8513787; TAS; IEA; ISS; 1 more
- ENO2 (enolase 2): enables, TAS PMID:2045099; TAS; IEA; ISS; 2 more
- ENO4 (enolase 4): enables, IEA; ISS; IBA
